antigen receptor-mediated signaling pathway
Macaca mulatta, Gene Ontology annotations

The series of molecular signals initiated by the cross-linking of an antigen receptor on a B or T cell.

Identifier: GO:0050851
Synonyms: antigen receptor-mediated signalling pathway
Parent terms: is a immune response-activating cell surface receptor signaling pathway
Child terms with annotated genes: T cell receptor signaling pathway (69); B cell receptor signaling pathway (35)
Aspect: biological process
Evidence codes: IBA biological aspect of ancestor; IEA electronic annotation

Genes annotated directly (1):
- LAX1 (lymphocyte transmembrane adaptor 1): involved in, IBA

Genes annotated directly: involved in, IEA (4):
- BCAR1 (BCAR1 scaffold protein, Cas family member)
- CD19 (CD19 molecule)
- PLCG1 (phospholipase C gamma 1)
- PLCG2 (phospholipase C gamma 2)

Further genes annotated to more specific terms (93):
- PRAM1 (PML-RARA regulated adaptor molecule 1)
- WNK1 (WNK lysine deficient protein kinase 1)
- HHLA2 (HHLA2 member of B7 family)
- LAT2 (linker for activation of T cells family member 2)
- NCKAP1L (NCK associated protein 1 like)
- RC3H2 (ring finger and CCCH-type domains 2)
- BTN1A1 (butyrophilin subfamily 1 member A1)
- SLC39A6 (solute carrier family 39 member 6)
- LCK (LCK proto-oncogene, Src family tyrosine kinase)
- TNFRSF21 (TNF receptor superfamily member 21)
- CD3D (CD3 delta subunit of T-cell receptor complex)
- ERMAP (erythroblast membrane associated protein)
- VAV3 (vav guanine nucleotide exchange factor 3)
- FYB1 (FYN binding protein 1)
- PDGFRA (platelet derived growth factor receptor alpha)
- SYK (spleen associated tyrosine kinase)
- CD8A (CD8 subunit alpha)
- BTK (Bruton tyrosine kinase)
- ICOSLG (inducible T cell costimulator ligand)
- CD79A (CD79a molecule)
- THY1 (Thy-1 cell surface antigen)
- NFAM1 (NFAT activating protein with ITAM motif 1)
- NFKB1 (nuclear factor kappa B subunit 1)
- MALT1 (MALT1 paracaspase)
- BMX (BMX non-receptor tyrosine kinase)
- SKAP1 (src kinase associated phosphoprotein 1)
- CLEC2B (C-type lectin domain family 2 member B)
- BTNL8 (butyrophilin like 8)
- BLK (BLK proto-oncogene, Src family tyrosine kinase)
- TEC (tec protein tyrosine kinase)
- SIVA1 (SIVA1 apoptosis inducing factor)
- CD247 (CD247 molecule)
- CTLA4 (cytotoxic T-lymphocyte associated protein 4)
- CD79B (CD79b molecule)
- CD3G (CD3 gamma subunit of T-cell receptor complex)
- RNF31 (ring finger protein 31)
- EIF2B2 (eukaryotic translation initiation factor 2B subunit beta)
- VTCN1 (V-set domain containing T cell activation inhibitor 1)
- EIF2B1 (eukaryotic translation initiation factor 2B subunit alpha)
- CLEC2D (C-type lectin domain family 2 member D)
- KLHL6 (kelch like family member 6)
- PRKD2 (protein kinase D2)
- SH2B2 (SH2B adaptor protein 2)
- BCL2 (BCL2 apoptosis regulator)
- LAT (linker for activation of T cells)
- RFTN1 (raftlin, lipid raft linker 1)
- SPPL3 (signal peptide peptidase like 3)
- FYB2 (FYN binding protein 2)
- LIME1 (Lck interacting transmembrane adaptor 1)
- LOC697527 (butyrophilin subfamily 2 member A1-like)
- SOS1 (SOS Ras/Rac guanine nucleotide exchange factor 1)
- MOG (myelin oligodendrocyte glycoprotein)
- MS4A1 (membrane spanning 4-domains A1)
- PRKCB (protein kinase C beta)
- LOC106996466
- ITK (IL2 inducible T cell kinase)
- BLNK (B cell linker)
- EIF2B3 (eukaryotic translation initiation factor 2B subunit gamma)
- CD28 (CD28 molecule)
- THEMIS (thymocyte selection associated)
- CLEC2A (C-type lectin domain family 2 member A)
- NXPE3 (neurexophilin and PC-esterase domain family member 3)
- CD3E (CD3 epsilon subunit of T-cell receptor complex)
- PTPN22 (protein tyrosine phosphatase non-receptor type 22)
- CD38 (CD38 molecule)
- A0A1D5QFT2
- UBE2N (ubiquitin conjugating enzyme E2 N)
- BCL10 (BCL10 immune signaling adaptor)
- NFKBIA (NFKB inhibitor alpha)
- KHDRBS1 (KH RNA binding domain containing, signal transduction associated 1)
- NFATC2 (nuclear factor of activated T cells 2)
- BTN3A3 (butyrophilin subfamily 3 member A3)
- PLEKHA1 (pleckstrin homology domain containing A1)
- RC3H1 (ring finger and CCCH-type domains 1)
- ZAP70 (zeta chain of T cell receptor associated protein kinase 70)
- THEMIS2 (thymocyte selection associated family member 2)
- FCHO1 (FCH and mu domain containing endocytic adaptor 1)
- PDE4D (phosphodiesterase 4D)
- PTPRC (protein tyrosine phosphatase receptor type C)
- EIF2B4 (eukaryotic translation initiation factor 2B subunit delta)
- EIF2B5 (eukaryotic translation initiation factor 2B subunit epsilon)
- DENND1B (DENN domain containing 1B)
- RBCK1 (RANBP2-type and C3HC4-type zinc finger containing 1)
- GRB2 (growth factor receptor bound protein 2)
- CD4 (CD4 molecule)
- CD276 (CD276 molecule)
- TRAF6 (TNF receptor associated factor 6)
- LOC723030
- FYN (FYN proto-oncogene, Src family tyrosine kinase)
- ZC3H12A (zinc finger CCCH-type containing 12A)
- GATA3 (GATA binding protein 3)
- PDE4B (phosphodiesterase 4B)
- LCP2 (lymphocyte cytosolic protein 2)
